GO term: CAK-ERCC2 complex
Species: Rattus norvegicus
Database: Gene Ontology annotations
Description: A protein complex formed by the association of the cyclin-dependent protein kinase activating kinase (CAK) holoenzyme complex with ERCC2.
Identifier: GO:0070516
Synonyms: cyclin-dependent protein kinase activating kinase holoenzyme-ERCC2 complex
Parent terms: is a nuclear protein-containing complex
Aspect: cellular component
Evidence codes: IBA biological aspect of ancestor; IEA electronic annotation; ISO sequence orthology

Genes annotated directly (4):
- Mnat1 (MNAT1 component of CDK activating kinase): part of, IBA; IEA; ISO
- Cdk7 (cyclin-dependent kinase 7): part of, ISO
- Ccnh (cyclin H): part of, ISO
- Ercc2 (ERCC excision repair 2, TFIIH core complex helicase subunit): part of, IEA; ISO
